Disease: male infertility due to acephalic spermatozoa
Species: Drosophila melanogaster
Database: Alliance of Genome Resources disease annotations
Description: A spermatogenic failure characterized by male infertility caused by a majority of spermatozoa lacking heads.
Identifier: DOID:0112311
Synonyms: acephalic spermatozoa syndrome
Parent terms: is a spermatogenic failure
Child terms with annotated genes: spermatogenic failure 21 (2); spermatogenic failure 16 (1); spermatogenic failure 26 (1)
Evidence codes: IEA electronic annotation

Associated genes (1):
- Cnb (Centrobin): implicated via orthology, IEA based on Cntrob (Rno)

Further genes annotated to more specific terms (4):
- Cep135 (Centrosomal protein 135kDa)
- fs(1)h (female sterile (1) homeotic)
- spag4 (sperm-associated antigen 4)
- tbrd-1 (testis-specifically expressed bromodomain containing protein-1)
